# cellular response to hydrogen peroxide

Organism: Homo sapiens
Source: Gene Ontology annotations
Aspect: biological process
Evidence codes: IBA biological aspect of ancestor; IDA direct assay; IEA electronic annotation; IGI genetic interaction; IMP mutant phenotype; ISS sequence or structural similarity

Any process that results in a change in state or activity of a cell (in terms of movement, secretion, enzyme production, gene expression, etc.) as a result of a hydrogen peroxide (H2O2) stimulus.

Genes annotated directly (36):
- FYN (FYN proto-oncogene, Src family tyrosine kinase): involved in, IEA; ISS (occurs in cardiac muscle cell) PMID:27525436
- TRPA1 (transient receptor potential cation channel subfamily A member 1): involved in, IDA PMID:30990108
- PPEF2 (protein phosphatase with EF-hand domain 2): involved in, IDA PMID:20674765
- OSER1 (oxidative stress responsive serine rich 1): involved in, IBA
- ECT2 (epithelial cell transforming 2): involved in, IDA PMID:21373644
- SETX (senataxin): involved in, IDA PMID:17562789
- FABP1 (fatty acid binding protein 1): involved in, IDA PMID:16175609
- EDN1 (endothelin 1): involved in, IDA PMID:30990108
- MIR103A1 (microRNA 103a-1): involved in, ISS
- PLEKHA1 (pleckstrin homology domain containing A1): involved in, IDA PMID:14516276
- SIRT1 (sirtuin 1): involved in, IDA PMID:20027304
- PPIF (peptidylprolyl isomerase F): involved in, IMP PMID:22726440; IBA; IEA
- ANKZF1 (ankyrin repeat and zinc finger peptidyl tRNA hydrolase 1): involved in, IMP PMID:28302725
- NFE2L2 (NFE2 like bZIP transcription factor 2): involved in, IGI with PARK7 PMID:22492997; IMP PMID:23043106
- PRKCD (protein kinase C delta): involved in, IDA PMID:10713049
- RPS3 (ribosomal protein S3): involved in, IDA (occurs in mitochondrion) PMID:23911537
- SIRPA (signal regulatory protein alpha): involved in, ISS (occurs in macrophage)
- RIPK1 (receptor interacting serine/threonine kinase 1): involved in, ISS (occurs in cardiac muscle cell; part of cellular response to hydrogen peroxide); IEA
- AQP1 (aquaporin 1 (Colton blood group)): involved in, IDA PMID:19424603
- PARK7 (Parkinsonism associated deglycase): involved in, IMP PMID:22492997
- RHOB (ras homolog family member B): involved in, IDA PMID:21373644
- RIPK3 (receptor interacting serine/threonine kinase 3): involved in, ISS (occurs in cardiac muscle cell; part of cellular response to hydrogen peroxide); IEA
- CYP1B1 (cytochrome P450 family 1 subfamily B member 1): involved in, ISS; IEA
- MAPK7 (mitogen-activated protein kinase 7): involved in, IMP PMID:23043106
- HDAC6 (histone deacetylase 6): involved in, IMP PMID:18606987
- MAP3K5 (mitogen-activated protein kinase kinase kinase 5): involved in, IDA PMID:20674765
- IL6 (interleukin 6): involved in, IDA PMID:19168699
- FXN (frataxin): involved in, IDA PMID:15641778
- TRPM2 (transient receptor potential cation channel subfamily M member 2): involved in, IDA PMID:27068538
- RELA (RELA proto-oncogene, NF-kB subunit): involved in, IDA PMID:21830064
- MIR107 (microRNA 107): involved in, ISS
- NET1 (neuroepithelial cell transforming 1): involved in, IDA PMID:21373644
- TNFAIP3 (TNF alpha induced protein 3): involved in, ISS; IEA
- ZNF580 (zinc finger protein 580): involved in, IDA PMID:21830064
- ABL1 (ABL proto-oncogene 1, non-receptor tyrosine kinase): involved in, IDA PMID:10713049
- MAPK13 (mitogen-activated protein kinase 13): involved in, IDA PMID:9218798

Genes annotated directly: involved in, IEA (22):
- LCN2 (lipocalin 2)
- PPP5C (protein phosphatase 5 catalytic subunit)
- MDM2 (MDM2 proto-oncogene)
- PRKAA1 (protein kinase AMP-activated catalytic subunit alpha 1)
- MYB (MYB proto-oncogene, transcription factor)
- BNIP3 (BCL2 interacting protein 3)
- CBX8 (chromobox 8)
- CDK1 (cyclin dependent kinase 1)
- KLF4 (KLF transcription factor 4)
- ERN1 (endoplasmic reticulum to nucleus signaling 1)
- BECN1 (beclin 1)
- IL18RAP (interleukin 18 receptor accessory protein)
- MAP1LC3A (microtubule associated protein 1 light chain 3 alpha)
- NPPA (natriuretic peptide A)
- TOP2B (DNA topoisomerase II beta)
- CFL1 (cofilin 1)
- AIFM1 (apoptosis inducing factor mitochondria associated 1)
- IL18BP (interleukin 18 binding protein)
- PCNA (proliferating cell nuclear antigen)
- PDGFD (platelet derived growth factor D)
- HSP90AA1 (heat shock protein 90 alpha family class A member 1)
- KLF2 (KLF transcription factor 2)

Further genes annotated to more specific terms (2):
TXN CAT

Identifier: GO:0070301
Parent terms: is a cellular response to reactive oxygen species; is a response to hydrogen peroxide
Child terms with annotated genes: cellular detoxification of hydrogen peroxide (2)
